# optic atrophy 9

Organism: Rattus norvegicus
Source: Rat Genome Database disease ontology annotations
Evidence codes: ISO sequence orthology

An optic atrophy characterized by early childhood onset of decreased visual acuity and pallor of the optic discs, severely reduced visual acuity, paracentral scotoma, red-green dyschromatopsia, and temporal optic atrophy at the fundus that has material basis in homozygous or compound heterozygous mutation in the ACO2 gene on chromosome 22q13.2.

Genes annotated directly (1):
- Aco2 (aconitase 2): ISO from OMIM; ISO from ClinVar PMID:25351951

Identifier: DOID:0111442
Synonyms: OPA9
Parent terms: is a autosomal recessive disease; is a Hereditary Optic Atrophies
